Organism: Homo sapiens
Source: Enrichr library Rare Diseases GeneRIF ARCHS4 Predictions
Set type: genes associated with a disease
Resource: https://www.ncbi.nlm.nih.gov/gene/about-generif

Genes (200):
ABCD1, ACSL1, ADAM8, ADGRE2, ADORA2A, AMPD3, ANXA11, AOAH, AP5B1, APOBR, AQP9, ARAP1, ARHGAP27, ARHGAP31, ARHGEF11, ARHGEF2, ARRB2, BCL3, C1QA, C1QC, C3AR1, C5AR1, CCR1, CCR5, CCRL2,
CD14, CD163, CD274, CD4, CD40, CD68, CEBPB, CHMP4B, CHST15, CMKLR1, CREG1, CSF1R, CTDSP1, CTSB, CTSD, CTSH, CTSS, CTSZ, CYBA, CYBB, CYTH1, CYTH4, DHX58, EFHD2, EHBP1L1,
EHD1, ELF4, ELL, EMILIN2, FCER1G, FCGRT, FGR, FMNL1, FOSL2, FURIN, GAA, GAK, GBP2, GMIP, GNAI2, GPR84, GRAMD1A, GRINA, GRN, HCK, HCLS1, HELZ2, HK3, HLA-A, HLA-E,
ICAM1, IER3, IFI30, IFNGR2, IGF2R, IL10RA, IL13RA1, IL1RN, IL4R, IRF5, ISY1-RAB43, ITGAX, KLF13, LACTB, LAMP1, LAPTM5, LCP2, LGALS9, LILRA6, LILRB1, LILRB2, LILRB3, LILRB4, LITAF, LRP10,
LYN, MAN2B1, MAP2K3, MAPKAPK2, METRNL, MGAT1, MMP19, MOB3C, MPEG1, MSC, MVP, MX2, MYO9B, N4BP1, NADK, NCF2, NFKB1, NFKB2, NFKBIE, NINJ1, NOD2, NPL, NUCB1, OGFR, OSCAR,
PARP10, PARP12, PFKFB3, PIK3AP1, PIK3R5, PILRA, PIM3, PLAUR, PLEKHM2, PLEKHO1, PLEKHO2, PPP1R18, PRKCD, PSAP, PTAFR, PTPN1, RAB35, RAB7B, RAPGEF1, RELB, RHOG, RIPK1, RNF19B, RPS6KA1, RXRA,
SBNO2, SECTM1, SH3BP1, SIGLEC1, SIGLEC9, SIRPA, SLAMF7, SLC15A3, SLC43A2, SOCS3, SOD2, SPHK1, SPI1, SQOR, SRC, STAB1, STAT6, STK40, STX11, STXBP2, TAP1, TBC1D2B, TCIRG1, TEP1, TGFB1,
THEMIS2, TICAM1, TLN1, TLR2, TLR4, TLR8, TMBIM1, TMEM127, TNFAIP2, TNFRSF14, TNFRSF1A, TNFRSF1B, TNIP1, TOM1, TRAF1, TRIM25, TRIP10, TYMP, TYROBP, UNC93B1, VASP, ZC3H12A, ZDHHC5, ZNF710, ZNFX1

Gene list: Myocarditis
